decreased right ventricle systolic pressure
Mus musculus, Mouse Genome Informatics, Mammalian Phenotype annotations of single-gene genotypes

decrease in the pressure in the right ventricle as the heart contracts and pumps blood into the arteries

Identifier: MP:0010759
Synonyms: decreased right ventricular systolic pressure; reduced right ventricle systolic pressure
Parent terms: is a abnormal heart right ventricle pressure

Genes whose perturbation gives this phenotype (4):
- Ccr5 (C-C motif chemokine receptor 5): Ccr5<tm1Kuz>/Ccr5<tm1Kuz> PMID:24993099
- Cybb (cytochrome b-245, beta polypeptide): Cybb<tm1Din>/Y PMID:18326795
- Dsg2 (desmoglein 2): Dsg2<em1Spin>/Dsg2<em1Spin> PMID:36268721; Dsg2<em1Spin>/Dsg2<+> PMID:36268721
- Htr2b (5-hydroxytryptamine (serotonin) receptor 2B): Htr2b<tm1Lum>/Htr2b<tm1Lum> PMID:12244304
